Phenotype: auxotrophy (threonine)
Species: Saccharomyces cerevisiae S288C
Database: Saccharomyces Genome Database phenotype annotations
Parent terms: is a auxotrophy

Genes whose perturbation gives this phenotype (2):
- HOM6 (homoserine dehydrogenase): reduction of function, classical genetics PMID:29127264
- THR4 (threonine synthase THR4): unspecified, classical genetics; reduction of function, classical genetics PMID:29127264
